trans-4-hydroxy-L-proline catabolic process
Bos taurus, Gene Ontology annotations

The chemical reactions and pathways resulting in the breakdown of trans-4-hydroxy-L-proline.

Identifier: GO:0019470
Synonyms: 4-hydroxyproline breakdown; 4-hydroxyproline catabolism; 4-hydroxyproline degradation
Parent terms: is a amino acid catabolic process; is a modified amino acid catabolic process; is a non-proteinogenic amino acid catabolic process
Aspect: biological process
Evidence codes: IEA electronic annotation

Genes annotated directly (1):
- PRODH2 (proline dehydrogenase 2): involved in, IEA
